Gene list: PIP2(22:5(4Z,7Z,10Z,13Z,16Z)/16:0)
Species: Homo sapiens
Database: Harmonizome dataset HMDB Metabolites of Enzymes
Link: http://www.hmdb.ca/metabolites/HMDB10145
Set type: metabolite
Association: protein-metabolite associations by manual literature curation
Measurement: association by literature curation

Genes (80):
CAVIN2, PLCD1, PIGX, PIGN, PIGV, PIGL, PIGY, PIGS, INPP5D, PIGA, PLA1A, PIGM, PLEKHA8, PITPNC1, PLCXD1, PLCZ1, PIGQ, PLCE1, PITPNB, PISD, PIGH, PLCH2, ASAP1, PIK3CD, PLCXD2,
PIK3CG, ATP9A, ATP11A, PTDSS2, PIGZ, INPPL1, PIGT, PLCD4, PLCG2, PIK3CB, ATP11B, ATP8B3, PLSCR5, PLSCR3, PIGO, PIK3C3, PLCXD3, ATP10B, ATP8A2, PIGC, PLCB4, PTDSS1, PITPNM3, PIGF, PLTP,
PIP4P2, PLCB1, PLSCR2, PIGB, PIGG, PIGW, PITPNM2, PIP4P1, PIGU, PITPNA, TPTE2, PREX1, ATP8B1, ATP10A, PLSCR1, PLCH1, PLCB2, PIK3CA, PLSCR4, ATP8B4, PTEN, ATP10D, PITPNM1, PLCG1, ATP11C,
PLCD3, ATP8B2, ACAP1, ATP8A1, PLCB3
